Bacterial Ribosome (Bact RIBS)
Therapeutic Target Database, successful target



Drugs by highest clinical status
Approved: TP-434 (modulator)
Preclinical: OTB-658
